KEGG_MEDICUS_REFERENCE_DCHS_TO_FAT4_INTERACTION
Homo sapiens, MSigDB 2026.2.Hs, KEGG MEDICUS pathways

Pathway Definition from KEGG: DCHS1/2 == FAT4 -> (ATN1,MUPP1+PALS1). DCHS to FAT4 interaction. Pathway ID: N02011. Pathway type: Reference. Pathway class: nt06549 Cadherin signaling.

Exact source: N02011

Members (6):
FAT4, ATN1, DCHS2, MPDZ, DCHS1, PALS1
